Gene set: 4-hydroxyproline metabolic process
Species: Homo sapiens
Database: Harmonizome dataset GO Biological Process Annotations 2015
Description: The chemical reactions and pathways involving 4-hydroxyproline, C5H9NO3, a derivative of the amino acid proline. The presence of hydroxyproline is essential to produce stable triple helical tropocollagen, hence the problems caused by ascorbate deficiency in scurvy. This unusual amino acid is also present in considerable amounts in the major glycoprotein of primary plant cell walls. (Gene Ontology, GO_0019471)
Link: http://amigo.geneontology.org/amigo/term/GO:0019471
Set type: biological process

Genes (13):
- ALDH4A1 (aldehyde dehydrogenase 4 family member A1)
- EGLN1 (egl-9 family hypoxia inducible factor 1)
- EGLN2 (egl-9 family hypoxia inducible factor 2)
- EGLN3 (egl-9 family hypoxia inducible factor 3)
- ERO1A (endoplasmic reticulum oxidoreductase 1 alpha)
- ERO1B (endoplasmic reticulum oxidoreductase 1 beta)
- GOT2 (glutamic-oxaloacetic transaminase 2)
- HOGA1 (4-hydroxy-2-oxoglutarate aldolase 1)
- P4HA1 (prolyl 4-hydroxylase subunit alpha 1)
- P4HA2 (prolyl 4-hydroxylase subunit alpha 2)
- P4HB (prolyl 4-hydroxylase subunit beta)
- PRDX4 (peroxiredoxin 4)
- PRODH (proline dehydrogenase 1)
